# stalled ribosome sensor activity

Organism: Bos taurus
Source: Gene Ontology annotations
Aspect: molecular function
Evidence codes: IBA biological aspect of ancestor

A molecule that recognizes stalled ribosomes and initiates a signaling response.

Genes annotated directly (1):
- PELO (pelota mRNA surveillance and ribosome rescue factor): enables, IBA

Identifier: GO:0170011
Parent terms: is a molecular sensor activity
